# bilayer

Organism: Homo sapiens
Source: Harmonizome dataset GeneRIF Biological Term Annotations
Set type: biological term
Association: gene-biological term associations from literature-supported statements describing functions of genes
Measurement: association by literature curation

Genes (54):
GMNN GLIPR2 CLIC1 KCNMA1 BMP4 KCNE1 PRKCA CDT1 DMD EEA1 SLC4A1 ATF6 GLRA1 GSN CNR1 APP PSEN1 PRF1 CALM1 APOE KCNK4 PLA2G2D CYB5R3 PDGFRB CCS
IAPP ADRB2 F7 F3 CSTB VDAC2 CETP APOA2 EPB42 APOA1 PRAM1 PNPLA6 GYPA ANXA5 NEO1 EPN1 MS4A1 RNASE3 SNCA SLC4A4 MGLL SELL EPB41 GJA1 SLC26A5
TYROBP YWHAG BAX CAMP
